Organism: Homo sapiens
Source: ChEA3 tissue library, lung
Content: genes co-expressed with the factor in samples of this tissue

Co-expressed genes (300):
HOXC9, HOXC4, GPATCH4, B4GALT2, CHTOP, HMGB1P5, PTMA, ZNF428, FAM86JP, CKS1BP3, RP11-834C11.12, RP11-552F3.12, HOXC10, TOMM40, PRAME, ZNF602P, RP11-65E22.2, CTB-47B11.1, HMGB1P20, RPL23P2, SEC61A2, RP11-90H3.2, HSP90AB2P, TTF2, HMX3,
HMX2, RP11-700P18.2, GSTM5, HMGB1P11, RPS19P3, RP11-172F4.2, G2E3, RFXAP, MYL6B, CBX3P9, BRSK2, HOXC8, UBR7, AC104306.1, RPL5P22, RAB13, DIXDC1, RP11-603J24.9, AP4M1, KCNH2, CLCN2, HPCA, DFFB, MCM7, HDAC2,
PFN1P1, ANP32B, MXD3, TXNL4A, CDK5R2, GPC2, RP4-604G5.3, BAIAP3, SEPTIN7P7, EID2, PIMREG, EFNA3, NKAIN1, RHOXF2, PSMC5, YLPM1, KIF1A, NXPH4, CIAO3, RPL5P5, NOC3L, POU2AF2, HOXC11, RP11-364B6.2, PSD2,
NCLN, RSPO4, MNX1, OGDHL, HOXC5, WBP11P1, SCRT2, EN2, CENPW, SEMA6C, POU2F3, RAB39A, CHRNB2, ZNF649, NCAM1, RP4-800G7.2, RASD2, WASF1, HCN3, DPYSL5, RP11-425L10.1, INCENP, TIMELESS, SEPTIN3, GTSE1,
AZGP1P1, SLC24A5, LRRC14B, RP11-124L9.2, CALM2P2, HOXA3, KBTBD6, CLSPN, RCOR2, SYNDIG1, HOXA10, LHX2, SOBP, LHFPL4, LINGO1, TBC1D3I, IFT122, SNRNP200, COL11A2, KCNJ4, HOXD3, SCML2, MPP2, WDR62, FOXP3,
UBE2R2, PDZD4, CCDC92B, FBL, RPL5P29, B4GALNT4, NKX2-4, DSCAML1, INA, ADGRB2, ACTL6B, COX20, HNRNPUL1, NUCLEOLIN, RP11-330M2.4, ANKRD13B, ESPL1, SPINDOC, ZNF589, RIPPLY2, CDCA5, LZTS1, APLP1, TFDP1, GPRIN1,
TYMS, ANO7, IL17RB, CIB2, TNNI1, FOXM1, CRMP1, HS6ST3, CCDC34, KIF18B, NRG2, GPS2, XKR7, SSRP1, MYT1, MAZ, RP11-643G16.4, CDH22, UBE2S, MCM2, NEFH, CTBP2, SKOR1, CRACD, MAPK8IP2,
PTMS, ZNF44, RECQL, CDC25A, PRDM13, KIF5A, NCAPD3, CPLX3, CTC-559E9.6, PAQR4, NDC80, FNDC5, CHAF1A, KIFC1, CBX1, STMN3, SH2D6, OLIG1, EEF1DP5, CELSR3, FBXO40, CLPSL2, DLGAP3, BUB1B, GAL3ST3,
SYNCRIP, NASP, CBX2, RIMBP2, ZBTB12, GSK3A, EMILIN3, SENP1, AC018641.7, ELOVL2, MCM3, TUBB, GSPT1, FOXN4, NYAP1, YBX1, TWNK, KCNC1, TUBB2B, ZWINT, CKAP5, KIF4A, TCOF1, HES6, ASPNAT,
MYBL2, ABCF1, DDTL, PRKAR2A, MEX3A, UBXN1, SNRPGP2, AC152010.1, ANP32E, SART1, MDC1, IGKV2OR2-10, CANT1, BRSK1, SYT6, DEFA6, SV2A, CENPV, MRGBP, SNAP25, PGBD4P5, DBF4B, DPYSL3, SCRT1, RP11-555K2.2,
SKA2, NCAPG2, PLK1, KLHL34, MACROH2A2, OR14A16, EPOP, MCM4, CELF3, CDCA8, CHID1, LRR1, SMPD4, AASDHPPT, MRPL30, SMARCD1, CACNA1B, SNF8, RAN, ARHGAP11A, PPM1E, TEDC2, MAST2, PRPF19, E2F3,
TPX2, NUF2, PELP1, KHSRP, YY2, HSFY1, FEN1, CTAG1A, UBE2QL1, KLHDC8A, KIF2C, EZH2, NONO, TLX1, BMP7, XPO5, HOXD9, DLAT, CENPE, ARHGEF19, UBA2, RP1-302G2.5, EME1, TULP3, CTAG1B

Transcription factor: HOXC6 (homeobox C6)
